Organism: Homo sapiens
Source: DisGeNET, all sources
Class: Sign or Symptom

Score 0.1 to 0.3 (8):
RERE, FGA, FGB, FGG, GNAS, ITGA2B, ITGB3, ARMC5

Score below 0.1, mostly text-mined (2):
- VEGFA (vascular endothelial growth factor A)
- EIF2B2 (eukaryotic translation initiation factor 2B subunit beta)

Disease: Intermenstrual heavy bleeding
UMLS: C0232943
